Organism: Homo sapiens
Source: Enrichr library Azimuth 2023
Set type: marker genes of a cell type
Resource: https://azimuth.hubmapconsortium.org/

Genes (9):
- GAS2L3 (growth arrest specific 2 like 3)
- KCNMB2 (potassium calcium-activated channel subfamily M regulatory beta subunit 2)
- LINC00331 (long independently transcribed non-coding RNA 331)
- NR4A2 (nuclear receptor subfamily 4 group A member 2)
- OLFML2B (olfactomedin like 2B)
- PRLR (prolactin receptor)
- RGS12 (regulator of G protein signaling 12)
- RNF152 (ring finger protein 152)
- SLC24A4 (solute carrier family 24 member 4)

Gene set: Motor Cortex-cross-species cluster-Layer 6 Glutamatergic Neuron, Intratelencephalon-Projecting 3
